Organism: Homo sapiens
Source: Enrichr library Jensen TISSUES
Set type: genes or proteins expressed in a tissue or cell type
Resource: http://tissues.jensenlab.org/

Genes (88):
IKBKG, BCL2L1, NFKBIA, CDK2, CDK4, XBP1, MRPS18B, STK11, MORF4L1, CDKN2A, FGF2, FUT4, PPARG, SMAD3, PTEN, ARRB2, PMAIP1, ATG7, BUB1B, TERT, CTNNB1, TP53BP1, VCL, H2AX, IRF1,
SRC, TRAF6, ARRB1, TAB1, NAT9, KLF4, KMT5B, MDM2, MDM4, ATF4, NANOG, MAPK8, IFNB1, IRF3, LRP1, CYCS, ULK1, IRF7, STAT1, EIF2AK4, STAT3, LIN28A, RBL1, ATG5, POU5F1,
TAB2, RIGI, PSEN1, KEAP1, IKBKB, ZMIZ1, APAF1, SOX2, RAD51D, EIF4EBP1, RIPK3, TP53, WRN, CDKN1A, JUN, HIF1A, CCND1, KDM2B, DDIT3, CHEK2, HRAS, LIF, SAG, SIRT1, MTOR,
RTL10, MYC, TNF, EFS, MAPK3, CHUK, AKT1, RNASEL, TGFB1, PLK4, TSC2, CASP3, ATM

Gene set: Embryonic_fibroblast
